Drug targets in DrugBank (Homo sapiens), target genes, then the drug

TOP1: PEN-866
TOP1: Pegamotecan
TOP1: Rubitecan
TOP1: SN-38
TOP1: Silatecan
TOP1: Sodium stibogluconate
TOP1: XMT-1001
TOP1MT, TOP1: Irinotecan
TOP1MT, TOP1: Topotecan
TOP2A: 13-deoxydoxorubicin
TOP2A, TOP2B: 2-Hydroxyquinoline
TOP2A, TOP2B: Aclarubicin
TOP2A, TOP2B: Aldoxorubicin
TOP2A, TOP2B: Amonafide
TOP2A: Amrubicin
TOP2A, KCNH2, TOP2B, ALB, ORM1: Amsacrine
TOP2A: Annamycin
TOP2A, TOP2B: Banoxantrone
TOP2A, TOP2B, TOP1: Becatecarin
TOP2A, TOP2B: Berubicin
TOP2A, TOP2B: Cinoxacin
TOP2A, KCNH2: Ciprofloxacin
TOP2A, TOP2B: Clorobiocin
TOP2A, TOP1: Dactinomycin
TOP2A, TOP2B, TOP1: Daniquidone
TOP2A, TOP2B: Daunorubicin
TOP2A, DRD2, TOP2B, CHRM1: Declopramide
TOP2A, TOP2B: Dexrazoxane
TOP2A, TOP2B, TERT, TOP1, NOLC1: Doxorubicin
TOP2A, TOP2B: Ellipticine
TOP2A, TOP2B, TOP1: Elsamitrucin
TOP2A, TOP2B: Enoxacin
TOP2A, TOP2B: Epirubicin
TOP2A, TOP2B: Etoposide
TOP2A: Finafloxacin
TOP2A, TOP2B: Fleroxacin
TOP2A, TOP2B: Garenoxacin
TOP2A, TOP2B: Gepotidacin
TOP2A, TOP2B: Idarubicin
TOP2A, TOP2B: Lomefloxacin
